Organism: Saccharomyces cerevisiae
Source: ChIP-Atlas target genes
Method: ChIP-seq peaks within 1 kb of the transcription start site, averaged over public experiments; at most 1,000 genes are listed

Genes ranked by mean peak score (363):
YPT7 YLR162W YLR161W YLR159W YLR156W RRT15 LOC1 OSH7 ECM15 TFC3 NUP60 CIT3 YCL001W-B NUP192 UBC8 UBC12 UBC11 SPT7 PRE3 AVT1 MET14 IRC22 SDH9 UBC9 UBC5
TGL2 PHO23 YGL039W YNR077C ASI1 HHF1 FLR1 SGN1 SIS2 AIM29 ERG26 EFM5 TIM13 YCR108C CRH1 FBP1 YER138W-A LEU2 IMD2 TRM12 KEX1 GIS4 ARO8 UIP3 RSM26
CDC42 AIM25 MET17 URA4 SRL1 ENV9 YML054C-A MRPS35 YLR159C-A YLR157C-C YLR156C-A YLR154C-H MIM1 MDM38 LAG2 ECM11 PMU1 PGM2 PGM1 PCL5 YOR192C-B YDR034C-D YDR034C-C YOL166W-A YMR247W-A
SNU56 RKR1 AMD2 UTR5 MTC7 MCM3 HYP2 TEF2 TEF1 CYR1 CTK2 YOR192C-C SPO13 DCD1 CRP1 RRP6 YJR056C YOP1 MRX18 TEN1 PTR3 PRP6 ISD11 CDC14 YML133C
YHR218W YBL111C HIT1 YHL049C YER189W YIL060W YFL068W YER190C-B SNP1 CRM1 CDC8 YML053C RBP95 HYM1 HOG1 CCW12 YKL096C-B PCL1 CWP2 MUD1 YGR109W-B YGR109W-A CLB6 YDR524C-B SNA2
RBA50 YOL019W-A TOS7 SLU7 SKN1 MSS1 MRPL3 MNN4 MIC19 DCV1 RHB1 YPR202W YFL064C YOR131C TYW3 YIL082W-A SNQ2 CAB2 YPR158C-C YPR137C-B YPL257W-A YOL103W-A YML040W YLR256W-A YLR227W-B
YLR227W-A YLR157C-A YJR028W YJR026W YGR038C-A YGR027W-A YER137C-A YDR365W-A YDR261C-C YJL028W YDL022C-A VPS53 RAD7 DIA3 HRI1 MIX23 MDV1 RPA34 RPA135 ATP25 YPR158W-A YOR142W-A YMR051C YML045W-A YKR041W
YGR161C-C YGR038C-B YER159C-A YDR316W-A YDR098C-B YDR098C-A YBR012W-A YGR161C-D YBR012W-B YPL257W-B YOL103W-B YML039W YLR157C-B YJR027W YER138C YKU70 UTP22 RRG1 RPS13 RIT1 NOT5 CLU1 CGR1 BUD31 YRF1-8
YRF1-7 YRF1-6 YRF1-5 YRF1-3 YRF1-1 YPR137C-A YLR410W-B YLR410W-A YGR161W-B YGR161W-A YFL002W-B YFL002W-A YDR365W-B YDR261C-D YDR210W-B YCL020W YCL019W YAR010C ESF1 PMD1 SPO24 YPR108W-A YHR214C-C YHR214C-B YER160C
UBP9 SUA5 SPO74 SGT2 RPC17 POL32 EST3 COG2 YFL067W VPS71 YPL060C-A YNL054W-A YJL114W YHL009W-B YHL009W-A ASF1 YFR035C VMA3 THI4 RPS3 PHO4 CDC26 YLR462W YEL075C YJR029W
YGR027W-B YFL066C YLR035C-A UTP20 RPL3 YNL284C-B YNL284C-A DFR1 YCL021W-A YVC1 YHR173C YDL007C-A VOA1 TCB1 RPT2 PCK1 OST5 MTC3 MIP6 ENO2 ENO1 CTR2 APS3 NUP2 YPR158W-B
YML045W YDR316W-B YKT6 VHR1 UFO1 TSR4 TIM9 RPL2B RGI2 PEX1 APC11 MHF1 DUF1 ADH1 YMR046C YMR045C YBL005W-B YBL005W-A BUD22 TRX1 YOR142W-B YNL042W-B YDR210W-A DFP3 UPS2
SVP26 SDS23 SAT4 RPT6 RPS6B RPS6A RPS31 RPS27A OLE1 JJJ2 GND2 COQ6 COG8 CLN2 BOP3 BBP1 ALG13 YMR050C ZEO1 CPP2 TIM10 INO4 YNR075C-A PAU6 PAU18
YOR072W-B SGO1 RPL4B RPL10 PSF1 PPT1 MNT3 KCC4 FMP25 BUD20 ASN2 AGP1 YNL054W-B PDC1 YLR154C-G AHP1 RPS9A YAR009C TMA10 SRB4 SOP4 RPS22A RPS14B RPL8A RPL7A
RPL4A NMA1 PRO3 SSB2 SPO19 RPS2 RPL5 SSB1 PDR5 YHR219W RPS12 RPL33A POC4

Factor: RAD2 (ssDNA endodeoxyribonuclease RAD2)
